# negative regulation of focal adhesion disassembly

Organism: Macaca mulatta
Source: Gene Ontology annotations
Aspect: biological process
Evidence codes: IEA electronic annotation

Any process that stops, prevents, or reduces the frequency, rate or extent of a focal adhesion into its constituent components.

Genes annotated directly (1):
- RAB40A (RAB40A, member RAS oncogene family): involved in, IEA

Identifier: GO:0120184
Parent terms: is a regulation of focal adhesion disassembly; is a negative regulation of cell-substrate junction organization
Regulates: negatively regulates focal adhesion disassembly
